alpha-1,3-mannosylglycoprotein 4-beta-N-acetylglucosaminyltransferase activity
Xenopus laevis, Gene Ontology annotations

Catalysis of the reaction: UDP-N-acetyl-D-glucosamine + (N-acetyl-beta-D-glucosaminyl-1,2)-alpha-D-mannosyl-1,3-(beta-N-acetyl-D-glucosaminyl-1,2-alpha-D-mannosyl-1,6)-beta-D-mannosyl-R = UDP + N-acetyl-beta-D-glucosaminyl-1,4-(N-acetyl-D-glucosaminyl-1,2)-alpha-D-mannosyl-1,3-(beta-N-acetyl-D-glucosaminyl-1,2-alpha-D-mannosyl-1,6)-beta-D-mannosyl-R.

Identifier: GO:0008454
Synonyms: alpha-1,3-mannosylglycoprotein beta-1,4-N-acetylglucosaminyltransferase activity
Parent terms: is a acetylglucosaminyltransferase activity; is a catalytic activity, acting on a glycoprotein
Aspect: molecular function
Evidence codes: IEA electronic annotation; ISS sequence or structural similarity

Genes annotated directly (2):
- mgat4a.L (alpha-1,3-mannosyl-glycoprotein 4-beta-N-acetylglucosaminyltransferase A L homeolog): enables, IEA; ISS
- mgat4a.S (alpha-1,3-mannosyl-glycoprotein 4-beta-N-acetylglucosaminyltransferase A S homeolog): enables, IEA
